AATF (Homo sapiens): relations recorded in MSigDB transcription factor motif sets

AATF has its expression controlled by ARNT; ELK1; MAX; MYC; NRF1.